Organism: Caenorhabditis elegans
Source: Gene Ontology annotations
Aspect: biological process
Evidence codes: IBA biological aspect of ancestor

Genes annotated directly: involved in, IBA (4):
- snf-12 (Sodium-dependent transporter snf-12)
- snf-10 (Transporter)
- snf-1 (Sodium: Neurotransmitter symporter Family)
- snf-6 (Sodium-dependent acetylcholine transporter)

GO term: glycine import across plasma membrane
The directed movement of glycine from outside of a cell, across the plasma membrane and into the cytosol.
Identifier: GO:1903804
Synonyms: glycine import into cell
Parent terms: is a glycine transport; is a amino acid import across plasma membrane; is a carboxylic acid transmembrane transport
